Gene set: EEC syndrome
Species: Homo sapiens
Database: Enrichr library Rare Diseases AutoRIF ARCHS4 Predictions
Set type: genes associated with a disease
Resource: https://amp.pharm.mssm.edu/geneshot/

Genes (200):
KDELR1 SNX33 COL7A1 CPA4 PTK7 KIAA1671 CARD10 CAPNS2 SLC1A5 HDGF EPS8L2 TNFRSF10B FZD6 CAPN1 SLC7A1 GJB2 DSG1 LRRC8A CHPF HAS3 CERS3 FSCN1 KIRREL1 LSR NECTIN1
JPT2 IL20RB KRT14 AMOTL1 AGRN FGFBP1 PTBP1 ZNF750 CDC42EP1 CD109 HDLBP KRT5 NXN NHSL3 RIPK4 GNG12 POF1B AJUBA JUP TRIM29 GPR87 CDC42BPB ACTN4 MYOF SACK1G
ITGA2 CWH43 DMKN PTGFRN PTPN14 FAT2 EFNB1 CLCA2 S100A14 MYO1C TACSTD2 SERPINB5 TP63 KLK7 EPHB4 KLF5 INAVA FBLIM1 RARG SPINT1 GPC1 EPHA2 ABCA12 AQP3 EXT2
F11R FLNB BNC1 KRT6A LDLR SACK1H TRIM28 SHC1 PPP1R13L NACC1 BCAR1 LIMA1 NECTIN4 PTPRK LAD1 PKP1 DSG2 GJB4 PROM2 PKP3 CNOT12 KCTD11 CLDN1 KRT75 IRF6
DLG5 AHCY LAMC2 TNS4 DAG1 DSG3 EPPK1 DSC3 ITGA6 KRT6B ALS2CL SFN GRHL2 PPP1R14B RCC2 F3 FXYD3 C6orf132 CRYBG2 FERMT1 PHLDA3 LAMB3 ANXA8L1 TRIP6 PTPRF
ANXA8 ARHGEF5 CBLC MICALL1 YAP1 NR2F6 LRRC59 LAMA5 BAIAP2L1 FSTL3 ESRP1 MYO1B DDR1 KRT16 DUOXA1 CTNND1 JAG2 VAV2 GJB5 ERF ITGB4 SEC61A1 CTNNA1 SERINC2 KRT17
SACK1B AHNAK2 PLCB3 ITGA3 CDH1 SEMA3F SERPINH1 SCRIB SERPINB13 NET1 TNFRSF12A SCNN1A PRSS8 SDC4 PNLIPRP3 EIF4G1 RAD23B PERP ACTN1 C22orf23 TINAGL1 GRHL3 KRT15 DSC2 DSP
RANGAP1 ICMT CDC42BPG TEAD3 LYPD3 GIPC1 SDC1 HR ARHGEF16 GJB3 IL22RA1 NIBAN2 STK24 ESRP2 CDH3 IFFO2 KLK5 CEP170B S100A16 ADGRF4 RAB25 PTHLH COL17A1 LAMA3 LMNB2
